# sudden infant death syndrome

Organism: Mus musculus
Source: Rat Genome Database disease ontology annotations
Evidence codes: IAGP association of genotype and phenotype; ISO sequence orthology

A syndrome that is characterized by the sudden death of an infant that is not predicted by medical history and remains unexplained after a thorough forensic autopsy and detailed death scene investigation.

Genes annotated directly (31):
- Tcf4 (transcription factor 4): ISO from ClinVar PMID:25741868
- Vhl (von Hippel-Lindau tumor suppressor): IAGP from MouseDO
- Pdha1 (pyruvate dehydrogenase E1 alpha 1): ISO from ClinVar PMID:10679936
- Dyrk1a (dual-specificity tyrosine phosphorylation regulated kinase 1a): ISO from ClinVar PMID:25741868
- Scn1b (sodium channel, voltage-gated, type I, beta): ISO from CTD PMID:22155597
- Mybpc3 (myosin binding protein C, cardiac): ISO from ClinVar PMID:24033266
- mt-Tl1 (tRNA leucine 1, mitochondrial): ISO from ClinVar PMID:10519336; ISO from ClinVar PMID:31965079
- Chrna7 (cholinergic receptor, nicotinic, alpha polypeptide 7): ISO from CTD PMID:22000980
- Kcne1 (potassium voltage-gated channel, Isk-related subfamily, member 1): ISO from ClinVar PMID:25741868
- Scn5a (sodium channel, voltage-gated, type V, alpha): ISO from CTD; ISO from ClinVar PMID:10532948; ISO from ClinVar PMID:32600061 | susceptibility, ISO from OMIM
- Calm2 (calmodulin 2): ISO from ClinVar
- Tspyl1 (testis-specific protein, Y-encoded-like 1): ISO PMID:15273283
- Tnni3 (troponin I, cardiac 3): ISO from ClinVar PMID:12531876
- Cacna1a (calcium channel, voltage-dependent, P/Q type, alpha 1A subunit): ISO from ClinVar PMID:25741868
- Scn4b (sodium channel, type IV, beta): ISO from ClinVar PMID:20226894
- Scn4a (sodium channel, voltage-gated, type IV, alpha): ISO from ClinVar PMID:25741868
- Kcnq1 (potassium voltage-gated channel, subfamily Q, member 1): ISO from ClinVar PMID:15913580; ISO from ClinVar PMID:17222736
- Scn8a (sodium channel, voltage-gated, type VIII, alpha): ISO from ClinVar PMID:25741868
- mt-Nd1 (NADH dehydrogenase 1, mitochondrial): ISO from ClinVar PMID:12160969
- Flnc (filamin C, gamma): ISO from ClinVar PMID:17576681
- Akap10 (A kinase anchor protein 10): ISO from ClinVar PMID:25741868
- Kcnh2 (potassium voltage-gated channel, subfamily H (eag-related), member 2): ISO from ClinVar PMID:15913580
- Depdc5 (DEP domain containing 5): ISO from ClinVar PMID:16199547
- Gabrb3 (GABRB3, gamma-aminobutyric acid type A receptor subunit beta 3): ISO from ClinVar PMID:25741868
- Alg13 (asparagine-linked glycosylation 13): ISO from ClinVar PMID:25741868
- Snta1 (syntrophin, acidic 1): susceptibility, ISO PMID:20009079
- Chrnb2 (cholinergic receptor nicotinic beta 2 subunit): ISO from CTD PMID:22000980
- Slc6a4 (solute carrier family 6 (neurotransmitter transporter, serotonin), member 4): IAGP from MouseDO; ISO from CTD PMID:12599191
- Kcnj2 (potassium inwardly-rectifying channel, subfamily J, member 2): ISO from ClinVar PMID:25741868
- Vegfa (vascular endothelial growth factor A): ISO PMID:12563064
- Scn1a (sodium channel, voltage-gated, type I, alpha): ISO from ClinVar PMID:25741868

Identifier: DOID:9007
Synonyms: cot death; cot deaths; crib death; SID; SIDS; sudden death of nonspecific cause in infancy
Parent terms: is a syndrome; is a Infant Death; is a Sudden Death
Child terms with annotated genes: Sudden Infant Death with Dysgenesis of the Testes Syndrome (1)
